Hemapoietic Stem Cell -> Lymphoid Multipotent Progenitor Surface Expression Markers
Homo sapiens, Enrichr library Elsevier Pathway Collection

Set type: genes taking part in a curated pathway
Resource: http://www.transgene.ru/disease-pathways/

Genes (45):
- CD44 (CD44 molecule (IN blood group))
- PTPN6 (protein tyrosine phosphatase non-receptor type 6)
- FLT3 (fms related receptor tyrosine kinase 3)
- WAS (WASP actin nucleation promoting factor)
- NOTCH2 (notch receptor 2)
- CXCR4 (C-X-C motif chemokine receptor 4)
- IL2RB (interleukin 2 receptor subunit beta)
- IL4R (interleukin 4 receptor)
- CD274 (CD274 molecule)
- CCR6 (C-C motif chemokine receptor 6)
- HRH4 (histamine receptor H4)
- MUC1 (mucin 1, cell surface associated)
- PROM1 (prominin 1)
- CD47 (CD47 molecule)
- IL7R (interleukin 7 receptor)
- CD93 (CD93 molecule)
- FCER2 (Fc epsilon receptor II)
- EPOR (erythropoietin receptor)
- PIM1 (Pim-1 proto-oncogene, serine/threonine kinase)
- CD4 (CD4 molecule)
- CSF3R (colony stimulating factor 3 receptor)
- CD19 (CD19 molecule)
- LYN (LYN proto-oncogene, Src family tyrosine kinase)
- CD40 (CD40 molecule)
- CD27 (CD27 molecule)
- VEGFA (vascular endothelial growth factor A)
- CCR9 (C-C motif chemokine receptor 9)
- CD7 (CD7 molecule)
- KDR (kinase insert domain receptor)
- IL2RA (interleukin 2 receptor subunit alpha)
- FAS (Fas cell surface death receptor)
- CD14 (CD14 molecule)
- CD38 (CD38 molecule)
- ITGA2B (integrin subunit alpha 2b)
- ITGB1 (integrin subunit beta 1)
- PTPRC (protein tyrosine phosphatase receptor type C)
- SLAMF1 (signaling lymphocytic activation molecule family member 1)
- CSF1R (colony stimulating factor 1 receptor)
- INPP5D (inositol polyphosphate-5-phosphatase D)
- SPN (sialophorin)
- KIT (KIT proto-oncogene, receptor tyrosine kinase)
- CD34 (CD34 molecule)
- FLT3LG (fms related receptor tyrosine kinase 3 ligand)
- SELL (selectin L)
- CD2 (CD2 molecule)
